Immunologic Deficiency Syndromes
Homo sapiens, DisGeNET, all sources

UMLS: C0021051
Class: Disease or Syndrome

Score 0.3 or more (24):
DNMT3B, ATM, CD3E, FCN3, EPG5, CD36, ZAP70, BLM, C1QB, C3, C4A, C5, C8A, C8B, C9, CACNA1C, CFD, CFH, LEPR, RASGRP1, NBAS, CHD7, MAGT1, MYSM1

Score 0.1 to 0.3 (183):
RAG1, RAG2, CD19, CD40LG, TERT, GATA2, PIK3CD, BTK, CD28, LRBA, CTLA4, MYC, MAPK1, STAT1, XIAP, CAV1, CYBB, TGFB1, WAS, ACTB, MS4A1, SH2D1A, IL21, ORAI1, CD40,
IRF8, SP110, IL2RA, IRF7, NFKB2, PGM3, PPARG, RAB27A, RAC2, IKBKG, BCL10, MALT1, LAMTOR2, AICDA, NHEJ1, BCR, CD247, LYST, CTPS1, HBB, IKBKB, IL2RB, IL12RB1, MYD88, PIK3R1,
STIM1, TFRC, TNFRSF4, TYK2, XRCC4, CORO1A, TNFRSF13B, ICOS, IRAK4, DCTN4, POMP, CARD11, RNF168, ADA, AGL, ARVCF, ATRX, CD3D, CD3G, CD9, CD34, CD79A, CD79B, CD81, CDC42,
CFTR, CHD1, CCR5, COMT, CR2, CRKL, CTBP1, CYBA, DKC1, DOCK2, ATN1, FCGR3A, FOS, GATA1, GP1BB, IFNG, IFNGR1, IFNGR2, IGHM, IGLL1, IL2, IL2RG, IL10, IL12B, ITIH4,
LCK, LETM1, MEIS2, MMUT, MYH7, MYOC, NCF2, NFE2L2, NFKB1, PARN, PKP1, POLE, PRKCD, PRPS1, RREB1, S100B, SKIC2, STK4, STX1A, TBX1, TCF3, TNF, TNFRSF1B, TP53, HIRA,
UFD1, UNG, UROS, VEGFA, WIPF1, WHCR, NSD2, CXCR4, CUL4B, FOXN1, TNFSF12, AP3D1, UNC119, USP8, SEC24C, ISG15, SKIC3, ZBTB24, IKZF1, HYOU1, AGPAT2, CPLX1, TMED2, TPPP, CHP1,
CLCA4, SIK3, SIN3A, TINF2, BSCL2, LAT, BLNK, ERVW-1, IL21R, MBTPS2, RTEL1, ADA2, FGFRL1, LRRC8A, COG6, ERVK-6, CDH23, CARD9, ACD, LMNB2, SHANK3, SLC46A1, TNFRSF13C, ANTXR2, NRSN1,
C11orf65, JMJD1C, CAVIN1, IRF2BP2, NCF1, ERVK-20, MYOCOS, H3P19

Score below 0.1, mostly text-mined (766):
CD38, TAT, ERVK-32, AGRP, BCL2, DMD, IL4, PROM1, ARTN, CD274, NOG, FOXP3, ALB, CD44, ERBB2, HLA-C, IL1B, CCL2, STAT3, SAMHD1, DOCK8, TRIM5, ERVK-18, ABL1, HGF,
IL6, IL13, PDCD1, PIK3CA, PLAU, CXCL12, APRT, CD68, CRP, CSF2, DPP4, EPHB2, IFNA1, IFNA13, MFAP1, PIK3CB, PIK3CG, PTGS2, PTPRC, CCL5, SOAT1, SOX2, SPN, IL22, APOBEC3G,
CCR2, AKT1, AIRE, ARR3, CCND1, BST2, CASR, CD47, CD70, CSF3, CTNNB1, CXADR, EGFR, FN1, GH1, GLB1, HLA-A, IL1A, IL7, CXCL8, IL15, CXCL10, ITGB2, JAK3, KRAS,
LGALS1, MET, MUC1, NOTCH1, PRKAR1A, SOD1, SPG7, SPP1, TLR4, MKKS, PGLYRP1, PDLIM7, NR1I3, TRIM13, KRT20, COL18A1, HAVCR2, APOBEC3H, MIR34A, CXADRP1, CD24, ABCA1, NR0B1, ALK, APCS,
AR, BCL2L1, BCL6, TNFRSF17, BRCA1, CD69, CLU, CCR3, CYP2B6, DUSP5, EGF, ENPEP, ERBB3, F3, FASN, FCN2, FGF2, FLT3, FLT3LG, GATA3, GJA1, HIF1A, HLA-B, HLA-DRB1, HMOX1,
HP, ICAM1, IGF1, IGHG3, IL3, IL4R, IL16, IL17A, ITGAL, ITK, JAK1, ANOS1, KDR, KIF22, KRT19, LAG3, LAMC2, LDLR, LIG1, EPCAM, MBL2, CIITA, KMT2A, MMP13, PNP,
NPM1, NT5E, PRKN, PIN1, PLEK, POU5F1, PRKDC, PTBP1, RMRP, TRBV20OR9-2, TGFBR2, TGM1, THPO, TLR3, TP53BP1, TNFSF4, KMT2D, CDR3, TNFSF10, SOCS3, ABCG2, RBM8A, ARL4C, TNFSF13B, GJB6,
MLYCD, IGHV3-75, OBP2A, DEF6, TLR7, IL23A, GDE1, TLR9, ACKR3, MIR15A, POU5F1P3, POU5F1P4, ACVR1B, ACVR2B, ADORA2A, PARP1, GRK2, AGT, APLNR, AK2, ALDH1A1, ALOX5, AMD1, AMD1P2, ANGPT1,
ANXA1, ANXA6, APBB1, APC, BIRC3, APOA1, APOE, KLK3, FAS, AQP3, RHOH, ARSA, ART1, ATF4, ADGRB1, BDNF, CFB, BMI1, BMP2, BMP7, BMPR1B, BRAF, BSG, C3AR1, CALR,
CASP6, CASP8, RUNX2, RUNX1, RUNX3, CBFB, CBS, CCND2, CCNT1, CD1C, CD4, CD8A, CD14, TNFRSF8, CD33, CD58, CDH4, CEACAM5, CHEK1, CHUK, CCR6, CCR7, CMKLR1, LTB4R, COL11A2,
COMP, COX8A, CRABP2, CRK, CRYGC, MAPK14, CSF1R, CCN2, CTSB, CUX1, CX3CR1, CYP21A1P, DAP, DCC, DLD, DNMT3A, DSG3, DUT, E2F3, EDA, EDN1, EGI, EGR1, EIF4A1, EIF4A2,
EIF4EBP1, ELN, EMP1, EPHB6, EPO, EREG, ETS1, ETV4, EWSR1, EZH2, F2R, F8, F9, FABP1, FAT1, FHIT, FHL2, FOXO1, FLT1, FLT4, FOLR1, FRA18B, MTOR, FSHR, G6PD,
GAA, LRRC32, GCG, GCHFR, GEM, CBLIF, GJB2, GPC3, GNAO1, GOT2, GPI, GRM1, CXCL1, GRP, GSS, GSTM1, GSTT1, GTF2H1, GUCY2C, GZMM, HBG1, HBG2, HLA-DQB1, HLA-DQB2, HMGA1,
HOXA9, HOXA13, HOXB4, HOXD13, HSPA4, ICAM3, IDH1, IFI27, IFNB1, IGFALS, IGFBP2, IGFBP7, RBPJ, IL1RN, IL3RA, IL5, CXCR1, IL9, CXCR2, IL10RA, IL12A, TNFRSF9, IL18, IDO1, ING1,
IRF3, ISG20, ITGAM, ITGB7, ITPR1, IVL, KCNH2, KCNMA1, KIR2DL2, KIR3DL1, KLRD1, KRT5, LAMB3, LAMP1, RPSA, STMN1, LEP, LGALS3, LMNA, LMO2, LOX, LRP2, LY6E, MXD1, SMAD7,
MCL1, MECP2, CD99, MLLT1, MMP1, MMP2, MMP7, MMP9, MNAT1, MOV10, MPO, MRC1, CITED1, MSI1, MST1, MST1R, MT-CO2, MTHFD1, MYCL, NAP1L1, NBN, DRG1, NF2, NFE2, NGFR,
CCN3, NRAS, ROR1, OPRM1, OSM, PCSK6, PAEP, SERPINE1, PAK2, PAWR, PAX5, PAX6, PDGFB, PECAM1, ABCB1, SERPINA1, PIP, PITX1, PITX2, PLD1, PLEC, PLG, PLK1, PML, PPARA,
PPP2R1A, PPT1, PRF1, PRKCB, MAPK8, PSMB6, PSMD7, PSMD9, PTEN, PTH, PTGS1, PTPN1, PTX3, RAD1, RAB6A, RAC1, RARA, PLAAT4, RASGRF1, KDM5A, RBP2, RBP4, REG1A, BRD2, RPL17,
RPS19, SALL2, CLEC11A, CCL4, XCL1, SDC1, SELE, SFTPB, SGCB, ST6GAL1, ST8SIA1, SLC1A2, SLC1A3, SLC3A2, SLC11A1, SLC22A3, SNCA, FSCN1, SPINK1, SRY, STAT5B, SULT1A1, SYN1, TAC1, ADAM17,
TAP2, TAPBP, TARBP2, ZEB1, NR2F2, THBS1, THRB, THY1, TIMP1, TIMP2, TLR2, TNFRSF1A, TNXB, TP53BP2, TPMT, CRISP2, TSC1, TSC2, TXN, BEST1, XK, YY1, ZFP36, CNBP, AIMP2,
MLLT10, ST6GALNAC4, TCL1A, SLC7A5, SYMPK, MIA, USP9X, MAD1L1, PPM1D, HAT1, APOL1, LGR5, TP63, EIF3D, VAMP8, BECN1, MBTPS1, RIPK1, TNFSF13, ADAM23, FADD, TNFRSF10D, IL18R1, IQGAP1, NRP1,
CFLAR, CDK5R1, CDC123, SQSTM1, MCM3AP, MBD2, F2RL3, PKD2L1, ANGPTL1, PIGQ, INA, ARHGEF2, CYTH1, CD83, CD163, GRAP2, SNRNP40, HAND2, ATG5, CXCL14, CCL4L2, SPAG6, APOBEC3B, NCOR2, ABCG1,
TCL1B, HDAC9, DAZAP2, SPATA2, GAB2, BCL2L11, NR1H3, TSPAN32, ACTR1A, OPTN, ARFRP1, EBI3, MSLN, RABEPK, EFS, LANCL1, TLR6, KLF2, NDRG1, CPQ, IFITM3, MERTK, IPO7, ZNRD2, GLRX3,
HTATIP2, CXCL13, TXNRD2, AHSA1, KHDRBS1, DCTN6, NFAT5, GIPC1, NES, KDM5B, CCR9, HSPH1, FRS2, HPSE, RUVBL2, LILRB1, FGL2, PPARGC1A, APOBEC2, EBNA1BP2, IL24, CD160, FSTL1, PSIP1, AKAP13,
RNF139, VPS45, NLRP1, KLRK1, NT5C2, ACIN1, TNIK, ACSBG1, MCF2L, CLEC16A, MAN2B2, SMCHD1, SIRT1, CRB1, RIGI, PDSS1, NUP62, RASGRP3, BACE2, RNF19A, POLDIP2, ACAD8, LAMP3, PDCD4, APOBEC3C,
DLL1, SETD2, ERO1A, CD207, TMED7, EGFL7, LEF1, DCDC2, HSD17B7, VTA1, WWOX, BCL11A, IL17D, ROBO4, DLL4, ERCC6L, ESRP1, ALKBH5, CASZ1, MKS1, ZNF654, LARP6, AP1AR, HES6, GPRC5D,
NLRP2, POLR3E, HHAT, TDP1, GPRC5C, MESP1, CMAS, NSFL1C, MYDGF, PDGFC, METTL3, CTPS2, RETN, AKR1B10, PDXP, SALL4, TTC7A, MAVS, MTUS1, MRTFA, ANKRD36B, HAMP, PTBP2, IGAN1, NOD2,
ABCG4, ROBO3, BCL11B, RAPH1, MUL1, VTCN1, NANOG, SCD5, FBXO11, PDGFD, ADAMTS12, SLC4A9, FERMT3, SPZ1, UBASH3B, TSLP, ESAM, G6PC3, ORAI3, CDCA5, NLRP3, RBM45, DCBLD2, APOBEC3D, SIRPA,
CARMIL2, PRUNE2, CBLL2, DEFT1P, APOBEC3F, CRYGEP, MUC20, PRSS55, CT83, IL27, IFNL3, CLEC9A, CXCL17, ARMH1, CPP, IRGM, PWAR4, TICAM2, CCL4L1, LIN28B, LINC01194, MIRLET7I, MIR10A, MIR141, MIR142,
MIR143, MIR150, MIR152, MIR155, MIR182, MIR197, MIR206, MIR21, MIR210, MIR29B1, MIR29B2, MIR302A, LHX8, EIF2AK4, MIAT, CALHM6, MIR526B, H3P37, MIR657, MIR660, POTEF, HOTAIR, AD12, TMED7-TICAM2, MICA,
RPL17-C18orf32, KLRC4-KLRK1, COMMD3-BMI1, ERVK-2, ERVK-12, ERVK-22, ERVK-11, CCR5AS, UPK3B, OLA1P2, RN7SL263P, MTCO2P12, LOC110806263, LINC02605, H3P23, H3P28
